microRNA set: positive regulation of BMP signaling pathway
Species: Homo sapiens
Database: miEAA, miRPathDB GO Biological process mature

microRNAs (11):
hsa-miR-34a-5p, hsa-miR-146a-5p, hsa-miR-145-5p, hsa-miR-449a, hsa-miR-200b-3p, hsa-miR-205-5p, hsa-miR-452-5p, hsa-miR-18a-5p, hsa-miR-503-3p, hsa-miR-34c-5p, hsa-miR-4693-5p
